Organism: Homo sapiens
Source: UniBind robust binding sites (part 4 of 4)
Method: ChIP-seq peaks with a well-placed motif match, within 1000 bases of a transcription start site; from most of the collection's experiments

Genes with a site, most supported first, continued:
BTBD3, SPTLC3, DSTN, SNX5, MGME1, ZNF133, RBBP9, SEC23B, LINC00652, LCDR, ENSG00000280229, RALGAPA2, RPS15AP1, ENSG00000226875, ENSG00000278041, ENSG00000279164, APMAP, AL035661.2, ENTPD6, ABHD12, LINC00028, ID1, BCL2L1, POFUT1, PLAGL2,
E2F1, PXMP4, EIF2S2, ITCH, ENSG00000289720, DYNLRB1, TP53INP2, GGT7, MYH7B, GSS, MMP24OS, PHF20, SCAND1, NDRG3, MTCL2, SAMHD1, MROH8, RPN2, AL034422.1, CTNNBL1, LOC124904975, SNORA71E, RALGAPB, ADIG, ENSG00000289012,
ACTR5, SACK1D, DHX35, ENSG00000261431, AL023803.3, PLCG1, PLCG1-AS1, CHD6, SRSF6, ENSG00000288000, TTPAL, SYS1, SYS1-DBNDD2, UBE2C, ZNF335, CD40, SLC35H1, LOC124904917, TP53RK, ENSG00000271784, MIR3616, RPL35AP, RNU6-563P, PREX1, ARFGEF2,
DDX27, B4GALT5, SPATA2, SNAI1, UBE2V1, CEBPB-AS1, PTPN1, DPM1, MOCS3, NFATC2, ZNF217, ENSG00000287886, PFDN4, AURKA, CSTF1, ZBP1, APCDD1L-DT, GNAS, ENSG00000225806, NELFCD, ENSG00000285091, ENSG00000228340, LOC105372703, TAF4, LOC105372705,
ENSG00000130703, ADRM1, RPS21, RPS21-DT, SLCO4A1-AS1, LINC00659, MRGBP, TCFL5, DIDO1, GID8, BHLHE23, AL096828.2, NKAIN4, ARFGAP1, PPDPF, PTK6, FNDC11, GMEB2, MHENCR, AL121845.4, TPD52L2, ENSG00000268858, ENSG00000290226, DNAJC5, UCKL1,
ZNF512B, SAMD10, PRPF6, C20orf204, AL355803.1, MIR6813, LOC102724594, LOC102724652, LINC01667, LOC105372738, BTG3, BTG3-AS1, C21orf91, JAM2, ATP5PF, GABPA, APP, APP-DT, AJ006995.1, MAP3K7CL, ENSG00000156273, SCAF4, ENSG00000234107, MIS18A, SYNJ1,
PAXBP1-AS1, PAXBP1, EPCIP-AS1, IFNAR2, IFNAR2-IL10RB, IFNGR2, TMEM50B, DNAJC28, GART, SON, ITSN1, CRYZL1, SETD4, ENSG00000236677, ENSG00000230212, CBR3, CBR3-AS1, MORC3, AP000692.2, CLDN14, AP000696.2, DYRK1A, AP001437.1, AP001437.2, PSMG1,
GET1, GET1-SH3BGR, JCADP1, LOC124900473, RIPK4, ENSG00000289513, PRDM15, UMODL1-AS1, RNU6-1149P, LINC01671, WDR4, PDXK, CSTB, TMEM97P1, AATBC, ENSG00000289546, ENSG00000288593, CFAP410, AP001062.2, TRPM2, ENSG00000182912, ITGB2-AS1, AL844908.2, POFUT2, ENSG00000223768,
ENSG00000288885, LOC101928796, AP001469.3, C21orf58, PCNT, DIP2A, ENSG00000289421, IL17RA, LINC00528, AC016026.2, MICAL3, TUBA8, UFD1, CDC45, TANGO2, ENSG00000188280, AC007731.3, CRKL, LZTR1, AC002470.1, ENSG00000284060, LRRC74B, ENSG00000206145, ENSG00000290799, TUBA3GP,
CCDC116, SDF2L1, AP000553.9, IGLVI-70, IGLV4-69, ENSG00000249333, ENSG00000233720, IGLV4-60, ENSG00000253126, IGLV11-55, IGLV10-54, IGLV9-49, PRAME, PRAME-AS, IGLV3-19, ENSG00000231392, ENSG00000211673, IGLJ5, LOC124905170, ZDHHC8BP, ENSG00000234928, ENSG00000227755, LOC124900476, AP000345.2, GUSBP11,
ENSG00000290440, SMARCB1, CABIN1, ADORA2A, LRP5L, Z99774.1, MIATNB, ENSG00000276991, PITPNB, TTC28-AS1, ENSG00000277460, HSCB, CHEK2, CCDC117, Z93930.2, ZNRF3-AS1, THOC5, NF2, ZMAT5, UQCR10, MTMR3, CASTOR1, MTFP1, SELENOM, PATZ1,
DRG1, PISD, YWHAH, YWHAH-AS1, FBXO7, Z82173.1, Z82244.1, MYH9, MYH9-DT, TXN2, FOXRED2, IFT27, TST, ENSG00000235237, ENSG00000226233, ENSG00000272694, PDXP-DT, PDXP, LGALS1, ENSG00000100101, NOL12, MICALL1, MIR6820, PICK1, MAFF,
DMC1, CBY1, FAM227A, JOSD1, GTPBP1, SUN2, CBX6, APOBEC3H, CBX7, SYNGR1, TAB1, MIEF1, RPS19BP1, GRAP2, TNRC6B, ADSL, ENSG00000284431, MRTFA, ENSG00000289292, ENSG00000235513, TEF, PHF5A, CCDC134, CENPM, SMDT1,
NDUFA6, NDUFA6-DT, AL021878.2, NFAM1, RRP7A, RRP7BP, BIK, TTLL12, EFCAB6, EFCAB6-DT, PARVB, MIR1249, SIRAL2, ENSG00000182257, ENSG00000241990, AL121672.3, ENSG00000235159, ENSG00000289044, TRCR1, BRD1, PIM3, MOV10L1, TRABD, CIMAP1B, KLHDC7B-DT,
ENSG00000289947, IL5RA, CRBN, ITPR1, ITPR1-DT, ENSG00000275981, EGOT, ARL8B, EDEM1, AC026202.2, AC026202.3, MTMR14, TADA3, ARPC4, ARPC4-TTLL3, BRK1, TATDN2, ENSG00000289763, ENSG00000287964, RPL13AP27, TIMP4, MKRN2, RAF1, ENSG00000290072, TMEM40,
NUP210, HDAC11, HDAC11-AS1, FBLN2, CHCHD4, TMEM43, SLC6A6, SH3BP5, ENSG00000249786, HACL1, BTD, RFTN1, LINC00690, AC010139.1, ENSG00000226441, TBC1D5, LOC105376975, RAB5A, EFHB, SGO1, ENSG00000231304, ZNF385D, UBE2E2, UBE2E2-DT, UBE2E1,
RARB, TOP2B, NEK10, AC099535.2, RBMS3, RBMS3-AS3, STT3B, ENSG00000288926, CMTM6, DYNC1LI1, MLH1, EPM2AIP1, LRRFIP2, ENSG00000290046, GOLGA4, GOLGA4-AS1, VILL, ACAA1, MYD88, WDR48, SCN11A, ENSG00000284669, CSRNP1, AC092053.2, EEF1A1P24,
SLC25A38, AC104850.2, ZNF620, AC099541.1, CTNNB1, ENSG00000232354, SS18L2, SNRK, ABHD5, C3orf86P, ZNF852, ZNF501, SACM1L, ENSG00000230530, CCR1, CCR5, BLVRBP1, CCDC12, SETD2, ENSG00000227398, KIF9, KLHL18, ENSG00000280173, DHX30, CAMP,
NME6, ENSG00000289043, CCDC51, TMA7, ENSG00000164053, AC134772.1, TREX1, UQCRC1, IP6K2, SLC25A20, ARIH2, ARIH2OS, IMPDH2, AC137630.3, QRICH1, USP19, NICN1, ENSG00000283189, MST1, GMPPB, IP6K1, TRAIP, RBM6, LINC03143, HYAL3,
NAA80, HYAL2, RASSF1, RASSF1-AS1, ZMYND10, NPRL2, CYB561D2, ENSG00000272104, HEMK1, AC096920.1, CISH, MAPKAPK3, MANF, ENSG00000288988, DUSP7, GLYCTK, ENSG00000242797, ENSG00000243696, STIMATE, STIMATE-MUSTN1, SFMBT1, ENSG00000280417, RFT1, AC097015.1, SELENOK,
ENSG00000289063, LRTM1, CCDC66, ARHGEF3, HESX1, ARF4, ENSG00000272146, SLMAP, AC137936.1, PDHB, FHIT, THOC7, ATXN7, PSMD6, PRICKLE2, ADAMTS9-AS2, LRIG1, EOGT, UBA3, ARL6IP5, FRMD4B, MITF, CCDC137P1, AC112219.2, LINC00877,
PPP4R2, CHMP2B, ZNF654, LOC128031834, EPHA3, ARL13B, PROS1, CRYBG3, ENSG00000282527, RIOX2, AC117473.1, CLDND1, CLDND1-AS1, ENSG00000250562, GPR15, CPOX, TOMM70, LNP1, SENP7, PCNP, RDUR, ALCAM, IFT57, MYH15, RETNLB,
TRAT1, TAGLN3, MIR567, GCSAM, SPICE1, ENSG00000285943, USF3, GRAMD1C, ZBTB20, AC026341.1, ENSG00000288896, LSAMP, TMEM39A, TIMMDC1, ENSG00000272662, CD80, PLA1A, LRRC58, BTNL12P, GOLGB1, ENSG00000288868, CD86, ENSG00000275348, KPNA1, LOC107984000,
PARP9, DTX3L, PARP14, SEMA5B, PDIA5, HACD2, ENSG00000239523, RNU6-230P, SLC12A8, MIR5092, OSBPL11, LOC105374312, ENSG00000284660, ALG1L1P, ZXDC, PLXNA1, ENSG00000243016, ENSG00000289641, ENSG00000290035, MCM2, TPRA1, AC117480.1, COPG1, HMCES, AC137695.3,
H1-10, ENSG00000206417, RPL32P3, FAM86HP, UBA5, ACAD11, ENSG00000214301, TOPBP1, ENSG00000291042, PCCB, SLC35G2, NCK1, NCK1-DT, DBR1, NME9, CEP70, COPB2, COPB2-DT, SPSB4, PXYLP1, GK5, PLS1, U2SURP, U2SURP-AS1, CHST2,
SLC9A9, PLSCR4, AC093001.2, ENSG00000182000, TMEM183BP, SELENOT, SIAH2, ENSG00000289005, MED12L, ENSG00000289315, MBNL1, MBNL1-AS1, ARHGEF26, ARHGEF26-AS1, DHX36, AC073359.2, ENSG00000240875, LEKR1, SCHIP1, LINC01100, IL12A-AS1, TERC, Telomerase-vert, SEC62, FHL1P1,
RNU4-38P, ENSG00000226779, TBL1XR1, LINC00578, PIK3CA, PIK3CA-DT, MFN1, ACTL6A, FXR1, AC125613.1, ATP11B, ENSG00000240063, DCUN1D1, MCCC1, MCF2L2, KLHL6, YEATS2, PARL, RPSAP31, ENSG00000283765, ABCC5-AS1, AC131235.3, AP2M1, POLR2H, MAP3K13,
SENP2, RTP4, SST, P3H2, P3H2-AS1, OSTN-AS1, MB21D2, OPA1, EEF1A1P23, ENSG00000286624, AC069421.3, LINC02026, ATP13A3, ENSG00000233058, XXYLT1-AS1, XXYLT1-AS2, RN7SL36P, XXYLT1, ACAP2, SDHAP1, PCYT1A, NAA50P2, ENSG00000232065, NRROS, ENSG00000288990,
SENP5, ENSG00000289446, MELTF-AS1, DLG1, DLG1-AS1, RUBCN, ZNF718, PIGG, ZNF721, PCGF3-AS1, TMEM175, GAK, IDUA, CTBP1, CTBP1-DT, MAEA, TACC3, TMEM129, LETM1, MXD4, ZFYVE28, CFAP99, FAM193A, NOP14, GRK4,
HTT, LINC01587, MRFAP1L1, KIAA0232, RNA5SP152, TRMT44, ENSG00000284636, ZNF518B, ENSG00000287154, ENSG00000250634, CPEB2, CPEB2-DT, CD38, QDPR, LAP3, LCORL, ENSG00000289201, PI4K2B, SEPSECS, ENSG00000281501, ZCCHC4, ARAP2, RELL1, PGM2, ENSG00000251635,
RNA5SP158, TLR10, TMEM156, RFC1, LIAS, RPL9, PDS5A, N4BP2, AC095057.4, AC095057.2, RBM47, APBB2, LIMCH1, AC108050.1, TMEM33, ENSG00000249771, COMMD8, LOC107986277, ATP10D, ENSG00000286294, TXK, TEC, FRYL, OCIAD1, OCIAD2,
AC104066.4, RASL11B, SCFD2, FIP1L1, ENSG00000282278, AC110792.3, CHIC2, ENSG00000287534, ENSG00000248184, EXOC1, CEP135, EXOC1-AS1, ADGRL3, CENPC, YTHDC1, UTP3, RUFY3, SLC4A4, ANKRD17, ANKRD17-DT, CXCL3, G3BP2, USO1, ENSG00000229717, PPEF2,
SEPTIN11, ENSG00000289586, CCNG2, CNOT6L, ENSG00000289379, HNRNPD, ENSG00000272677, ENOPH1, HNRNPDL, ARHGAP24, MAPK10, PTPN13, RPL6P13, AFF1, C4orf36, ENSG00000284968, KLHL8, HERC5, MMRN1, RAP1GDS1, ENSG00000214559, METAP1, MTTP, TRMT10A, ENSG00000248676,
DAPP1, LAMTOR3, DNAJB14, ENSG00000251309, SLC39A8, SLC9B2, CXXC4-AS1, AC004053.1, AC004069.1, PPA2, TBCK, AIMP1, CYP2U1, CYP2U1-AS1, LEF1, MCUB, ENSG00000288913, AP1AR, ENSG00000260526, TIFA, NEUROG2, ZGRF1, LARP7, ENSG00000291201, METTL14,
METTL14-DT, ARLN, PDE5A, BBS7, BBS7-DT, LINC01091, LARP1B, PGRMC2, MGST2, MAML3, SCOC, ENSG00000196951, NOAZFP, ENSG00000249806, INPP4B, USP38, USP38-DT, SMARCA5, ENSG00000248924, RN7SKP235, ANAPC10, ABCE1, ENSG00000285713, OTUD4, ENSG00000151611,
AC097372.1, SLC10A7, ENSG00000288998, EDNRA, PRMT9, LRBA, GATB, AC107074.1, TMEM154, AC093599.1, MND1, TMEM131L, CTSO, PDGFC, ENSG00000250622, TMEM144, FNIP2, NAF1, TMA16, AC093788.1, FAM218A, KLHL2, CBR4, ENSG00000251445, CLCN3,
HAND2, HAND2-AS1, FBXO8, CEP44, ENSG00000248249, MARK2P4, SPATA4, SPCS3, SPCS3-AS1, ENSG00000289149, NEIL3, AC108169.1, DCTD, CDKN2AIP, ING2, ING2-DT, TRAPPC11, RWDD4, STOX2, RN7SL28P, LOC124900589, ENSG00000271538, ACSL1, MIR3945HG, CFAP97,
UFSP2, CFAP96, AC107050.1, ENSG00000250620, FRG1, FRG1-DT, ENSG00000248925, PDCD6, PDCD6-AHRR, TPPP, ENSG00000289088, ZDHHC11B, LOC124906471, LOC124900931, CLPTM1L, ENSG00000286388, ENSG00000271119, ENSG00000291055, ENSG00000288549, NDUFS6, ICE1, ICE1-DT, AC010266.1, MED10, ENSG00000287031,
ENSG00000200243, LOC105374642, ENSG00000248537, ENSG00000279698, AC027335.1, CCT5, ATPSCKMT, LINC02213, ENSG00000251196, DAP, DAP-DT, ENSG00000286970, ZNF622, ENSG00000289112, BASP1, GUSBP1, TARS1, ENSG00000249572, RAD1, BRIX1, DNAJC21, PRLR, SKP2, LMBRD2, NADK2,
SLC1A3, SLC1A3-AS1, CPLANE1, CPLANE1-AS1, WDR70, ENSG00000248587, EGFLAM, EGFLAM-AS2, ENSG00000248668, ENSG00000250860, ENSG00000248873, CCDC152, ENSG00000250711, AC008875.1, ZBTB35, C5orf34, AC114956.1, NNT, ENSG00000248092, EMB, PARP8, ENSG00000289056, NDUFS4, ARL15, ENSG00000288957,
SNX18, AC034238.2, MCIDAS, PLPP1, ANKRD55-AS1, SETD9, AC008937.1, PDE4D, PDE4D-AS1, MAST4, ENSG00000229666, TILRLS, PIK3R1, ENSG00000248884, SLC30A5, CCDC125, BDP1, TNPO1, BTF3, ENSG00000272525, ANKRA2, UTP15, ENC1, NSA2, GFM2,
FAM169A, ENSG00000271714, AC116337.3, ANKRD31, HMGCR, AC008897.2, POC5, RNA5SP186, IQGAP2, ZBED3, ZBED3-AS1, PDE8B, TBCA, SSBP2, AC026726.1, XRCC4, TMEM167A, VCAN-AS1, RASA1, TMEM161B, TMEM161B-DT, ENSG00000288740, CETN3, CETN3-AS1, ARRDC3-AS1,
SLF1, KIAA0825, AC025766.1, MCTP1, FAM81B, GPR150, AC008840.1, GGCTP1, FABP5P5, CAST, RIOK2, AC008883.3, FAM174A, FAM174A-DT, ST8SIA4, ENSG00000289912, SLCO4C1, MACIR, AC024587.2, FBXL17, ENSG00000286503, PJA2, MAN2A1, TSLP, CAMK4,
STARD4, STARD4-AS1, ENSG00000224032, SNORA13, DCP2, PGGT1B, AC008494.3, FEM1C, TMED7, TMED7-TICAM2, ATG12, AP3S1, AC034236.3, SEMA6A-AS2, ENSG00000251311, TNFAIP8, SNX2, ENSG00000249112, ZNF608, GRAMD2B, PRRC1, ISOC1, MINAR2, HINT1, LYRM7,
CDC42SE2, ACSL6-AS1, P4HA2, LINC02863, TH2LCRR, KIF3A, SHROOM1, GDF9, UQCRQ, ZCCHC10, ENSG00000287054, TCF7, UBE2B, ENSG00000273345, SEC24A, SAR1B, CAMLG, C5orf24, PCBD2, ENSG00000279799, VTRNA2-1, Vault-3, SMAD5, PKD2L2, ENSG00000250159,
KDM3B, ETF1, ENSG00000289155, CTNNA1, LRRTM2, SIL1, MATR3, MZB1, DNAJC18, RNU5B-4P, UBE2D2, CYSTM1, ANKHD1, ANKHD1-DT, ANKHD1-EIF4EBP3, APBB3, SLC35A4, MIR6831, WDR55, ZMAT2, VTRNA1-1, ENSG00000292256, VTRNA1-2, VTRNA1-3, DIAPH1,
ENSG00000228737, PCDH1, RNF14, NDFIP1, ENSG00000285366, RBM27, RBM27-POU4F3, JAKMIP2, FBXO38, ENSG00000247199, SH3TC2, MIR584, SH3TC2-DT, ENSG00000249669, RNU6-588P, PPARGC1B, HMGXB3, TIGD6, TCOF1, RPS14, SYNPO-AS2, SMIM3, ANXA6, CCDC69, G3BP1,
LOC100652758, MFAP3, FAM114A2, SAP30L, SAP30L-AS1, CIR1P1, LARP1, CNOT8, FAXDC2, HAVCR2, MED7, CYFIP2, ENSG00000253653, SOX30, C5orf52, THG1L, LSM11, AC025437.4, LINC02227, RNF145, AC134043.2, CCNJL, ZBED8, LOC124901131, SPDL1,
LOC100128059, NPM1, MIR3912, FBXW11, ENSG00000288799, NEURL1B, ERGIC1, RPL26L1, RPL26L1-AS1, NKX2-5, NSG2, KIAA1191, NOP16, HIGD2A, RNF44, UIMC1, ZNF346, FGFR4, RAB24, PRELID1, MXD3, RGS14, PRR7, DBN1, DDX41,
TMED9, PHYKPL, ZNF354A, ZNF354B, ZNF354C, HMGB3P22, MAML1, MRNIP, MRNIP-DT, ZFP62, MIR8089, OR2V1, ENSG00000250222, SNORD95, WRNIP1, MIR4645, ENSG00000232999, LINC01011, NQO2, NQO2-AS1, ENSG00000272277, BPHL, LINC02525, TUBB2B, AL138831.2,
ENSG00000288904, PRP4K, AL138831.1, ECI2, ECI2-DT, AL136309.4, FARS2, LYRM4, NRN1, ENSG00000279368, AL158817.1, TXNDC5, TFAP2A, GCNT2, TMEM14B, TMEM14B-DT, ENSG00000272162, AL022098.1, TMEM170B, HIVEP1, LOC100130357, SIRT5, NOL7, ENSG00000261071, RANBP9,
AL353152.1, JARID2-AS1, MYLIP, RNU6-1114P, KIF13A, TPMT, KDM1B, DEK, AL357052.1, AL031767.2, LOC105374971, LINC02980, H4C1, H4C2, ENSG00000216331, H2AC7, H2BC7, ENSG00000282988, H3C6, H2AC9P, H3C8, H2AC10P, H2BC10, ENSG00000290789, HCG11,
LINC00240, GUSBP2, POM121L2, ZNF391, AL009179.3, LOC100131289, H2BC13, H2AC13, ENSG00000217862, H3C10, H2BC14, H4C11, H4C12, H2BC16P, H2AC16, H3C12, ZKSCAN8, ZKSCAN4, PGBD1, ZSCAN31, ENSG00000289467, ENSG00000290051, ZKSCAN3, TRIM27, ENSG00000204709,
HLA-F, ENSG00000225864, PPP1R11, TRIM39, HCG18, ENSG00000270604, RPP21, HLA-E, LINC02569, PRR3, GNL1, ABCF1, ENSG00000290047, MRPS18B, PPP1R10, TUBB, GTF2H4, ENSG00000288473, VARS2, TCF19, CCHCR1, HLA-C, ENSG00000288813, NFKBIL1, ATP6V1G2,
ATP6V1G2-DDX39B, LST1, CSNK2B, GPANK1, ENSG00000263020, ABHD16A, DDAH2, MSH5, CLIC1, MSH5-SAPCD1, VARS1, LSM2, ENSG00000289637, HSPA1B, ENSG00000289829, WHR1, DXO, ATF6B, PPT2, PPT2-EGFL8, LOC100507547, ENSG00000285085, PBX2, TAP2, ENSG00000250264,
BRD2, SLC39A7, RNY4P10, RXRB, HSD17B8, RING1, ENSG00000288751, TAPBP, DAXX, PHF1, CUTA, SYNGAP1, ZBTB9, ENSG00000274259, ITPR3, LEMD2, SMIM29, SMIM29-AS1, SNRPC, TAF11, ANKS1A, ZNF76, MIR5690, SRPK1, KCTD20,
PXT1, MIR3925, PANDAR, PPIL1, PI16, MTCH1, FGD2, PIM1, MIR4462, KCNK5, OARD1, ENSG00000225690, RNU6-643P, NCR2, BYSL, MED20, ENSG00000288721, TRERF1, PEX39, RRP36, MRPL2, KLC4, CUL9, DNPH1, ZNF318,
ENSG00000287055, ABCC10, YIPF3, POLR1C, GTPBP2, TMEM63B, MRPL14, MYMX, SLC35B2, CD2AP, ENSG00000270761, PAQR8, TMEM14A, CILK1, FBXO9, LOC128031835, COL21A1, RPL17P26, KIAA1586, BAG2, ENSG00000226803, RAB23, LINC00680, LOC101927293, ENSG00000283352,
COL19A1, LMBRD1, COL9A1, KCNQ5, ENSG00000285844, KHDC1, KHDC1-AS1, ENSG00000243501, ENSG00000229862, SENP6, PHIP, AL356776.2, DOP1A, ME1, SNX14, SYNCRIP, ENSG00000271793, ENSG00000111850, PNRC1, PNRC1-DT, RRAGD, ANKRD6, CASP8AP2, GJA10, BACH2,
ENSG00000260271, NDUFAF4, COQ3, PNISR, ENSG00000228506, ASCC3, ENSG00000260000, PREP, ENSG00000286084, RNU6-527P, PDSS2, OSTM1, SNX3, ENSG00000286562, ENSG00000287044, FOXO3, Z95118.2, CD164, AL359711.2, SMPD2, PPIL6, GTF3C6, RPF2, SLC60A2, SLC60A2-DT,
REV3L, TRAF3IP2-AS1, ENSG00000288916, ENSG00000289925, ENSG00000289198, ENSG00000228624, NT5DC1, LOC124901385, TSPYL1, ZUP1, GOPC, NUS1, ENSG00000289372, MCM9, AL137009.1, MAN1A1, AL078600.1, TBC1D32, HSF2, SERINC1, PKIB, ENSG00000279114, LOC102723341, HINT3, ECHDC1,
THEMIS, PTPRK, ENSG00000289190, L3MBTL3, MED23, ENPP3, LINC01013, SNORD101, SGK1, MYB, AHI1, AHI1-DT, MTFR2, BCLAF1, LOC124901408, MAP3K5, PEX7, IFNGR1, ENSG00000220412, ENSG00000229922, ABRACL, ENSG00000272446, TXLNB, ENSG00000288714, VTA1,
NMBR, ENSG00000232618, LTV1, SF3B5, EPM2A, AL023806.1, ADGB, SASH1, LOC124901426, ZC3H12D, PPIL4, GINM1, PCMT1, RAET1K, AL450344.3, MTHFD1L, ZBTB2, DCPH1, RMND1, AL356311.1, FBXO5, AL080276.2, IPCEF1, RPL31P29, SERAC1,
GTF2H5, DYNLT1, EZR, LINC02901, RSPH3, TAGAP-AS1, TAGAP, ENSG00000288845, LOC124901449, WTAP, LPAL2, MAP3K4, MAP3K4-AS1, PACRG-AS1, QKI, ENSG00000270419, Z97205.2, ENSG00000112541, LINC00602, MPC1, ENSG00000261420, CEP43, AL121935.2, ENSG00000223485, THBS2,
AL009176.1, WDR27, C6orf120, ENSG00000285733, PHF10, AL354892.1, FAM120B, DNAAF5, PRKAR1B, MIR339, AC073957.2, ZFAND2A, ZFAND2A-DT, AC093734.1, PSMG3, PSMG3-AS1, MIR4655, NUDT1, MRM2, ENSG00000286192, EIF3B, IQCE, GNA12, CARD11, AC072054.1,
RNF216P1, MIR589, RNF216, AC004895.1, USP42, CYTH3, RAC1, DAGLB, GRID2IP, MIOS, ENSG00000272894, GLCCI1, COXFA4, AC007029.1, TMEM106B, AGMO, TSPAN13, LOC105375170, AHR, ENSG00000236318, HDAC9, ITGB8, CDCA7L, SNHG26, HYCC1,
KLHL7, ENSG00000230658, MALSU1, FAM221A, AC006026.3, OSBPL3, CYCS, ENSG00000288962, ENSG00000253552, HOXA-AS3, CREB5, AC005013.1, TRIL, FKBP14, AC007036.1, ZNRF2, GARS1, ENSG00000237004, BBS9, LINC03013, SEPTIN7, SEPTIN7-DT, AOAH, TRGVB, ENSG00000231916,
TRGV2, VPS41, YAE1-DT, YAE1, ENSG00000188185, STK17A, MRPS24, URGCP, URGCP-MRPS24, POLR2J4, ENSG00000273432, ENSG00000290872, POLM, CAMK2B, DDX56, TMED4, AC004938.2, PPIA, MYO1G, SEPTIN7P2, ENSG00000291208, AC004870.2, TNS3, UPP1, FIGNL1,
ENSG00000290114, SEC61G, SEC61G-DT, ZNF713, ENSG00000249773, NIPSNAP2, SUMF2, CHCHD2, ZNF107, ZNF138, ENSG00000239985, CCT6A3P, ZNF92, CCT6P1, LINC03006, CCT6A2P, GUSB, RABGEF1P1, LOC100996437, ENSG00000289177, GTF2IRD1P1, TYW1, AUTS2, SBDSP1, BCL7B,
ENSG00000225969, ABHD11, RCC1L, GTF2IRD2B, POM121C, RHBDD2, POR, MIR4651, HSPB1, LINC03009, POMZP3, CCDC146, ENSG00000214439, ENSG00000291121, PHTF2, TMEM60, ELAPOR2, CROT, TP53TG1, ENSG00000273623, ENSG00000276185, ADAM22, SRI, AC003991.1, ENSG00000105793,
ENSG00000280440, CDK14, FZD1, AKAP9, LRRD1, ANKIB1, KRIT1, ENSG00000285953, ENSG00000289027, PEX1, RBM48, FAM133B, CDK6, VPS50, CASD1, PON2, DYNC1I1, SLC25A13, SEM1, CCZ1P1, ENSG00000284707, TECPR1, AC004893.3, ARPC1A, ENSG00000284292,
LOC105375421, ZNF655, ENSG00000272647, TRIM4, ZNF3, TAF6, CNPY4, MBLAC1, AC073842.2, LAMTOR4, ENSG00000288976, GAL3ST4, ENSG00000289760, PCOLCE-AS1, GIGYF1, POP7, EPHB4, SLC12A9, SLC12A9-AS1, TRIM56, SERPINE1, PLOD3, ZNHIT1, FIS1, PRKRIP1,
ENSG00000290830, ORAI2, ALKBH4, LRWD1, MIR5090, LRRC17, FBXL13, ARMC10, NAPEPLD, DPY19L2P2, KMT2E, ENSG00000239569, SRPK2, PUS7, EFCAB10, AC004917.1, PIK3CG, CBLL1, CBLL1-AS1, ENSG00000287011, IFRD1, LOC128031837, ENSG00000288640, TMEM168, GPR85,
ENSG00000279086, ENSG00000275359, ANKRD7, FAM3C, ZNF800, ARF5, SND1, ENSG00000240790, ENSG00000240579, RBM28, RNU7-27P, IMPDH1, HILPDA, HILPDA-AS1, ENSG00000273184, METTL2B, ENSG00000242588, CALU, ATP6V1F, FLNC-AS1, SMO, NRF1, AC078846.1, TMEM209, SSMEM1,
CPA2, COPG2, AC234644.2, LINC-PINT, MKLN1-AS, LRGUK, CALD1, AGBL3, TMEM140, MIR6509, WDR91, CNOT4, NUP205, STMP1, MTPN, TRIM24, RNU6-1272P, ZC3HAV1L, ZC3HAV1, IFT56, UBN2, LUC7L2, FMC1, FMC1-LUC7L2, AC083880.1,
KDM7A, KDM7A-DT, RNU6-797P, SLC37A3, MKRN1, BRAF, MRPS33, TRBV2, TRBV4-2, TRBV7-2, TRBV8-1, TRBV7-3, ENSG00000239944, TRBV9, TRBV10-2, TRBV7-4, TRBV7-9, TRBV27, TRBJ2-1, TRBJ2-2, TRBJ2-2P, TRBD2, TRBC2, TRBV30, ENSG00000289938,
EPHB6, CASP2, ENSG00000231840, TPK1, CNTNAP2-AS1, RNY1, GHET1, ZNF425, ZNF282, LOC728743, GIMAP8, GIMAP3P, ENSG00000289470, ENSG00000289052, ABCB8, CDK5, SLC4A2, TMUB1, CHPF2, SMARCD3, AC005486.1, RHEB, PRKAG2, ENSG00000239911, LINC01003,
ACTR3B, ENSG00000289146, ENSG00000217825, INSIG1, INSIG1-DT, RBM33, LOC389602, LINC00244, NOM1, VIPR2, ZNF596, ENSG00000223508, AC004908.2, FBXO25, AC245164.2, ENSG00000253853, LINC03021, MCPH1, MCPH1-DT, AGPAT5, ENSG00000249898, MIR4659A, MIR4659B, LOC124901872, LINC02950,
ENSG00000289622, PPP1R3B, TNKS, ENSG00000253695, PINX1, LOC729732, ENSG00000284613, LONRF1, PDGFRL, AP006248.6, MTUS1, NAT1, LOC124900256, INTS10, LZTS1, XPO7, BMP1, POLR3D, MIR320A, PEBP4-AS1, CHILL1, TNFRSF10D, TNFRSF10A, TNFRSF10A-DT, CHMP7,
ENTPD4, ENSG00000253390, SLC25A37, MIR6876, BNIP3L, SDAD1P1, CCDC25, ELP3, DUSP4, ENSG00000285601, LOC107986935, SARAF, AC044849.1, LEPROTL1, ENSG00000289334, GTF2E2, NRG1, POFUT3, ENSG00000233170, PLPBP, ADGRA2, BRF2, DDHD2, AC084024.4, PLPP5,
LINC03042, TACC1, GOLGA7, AC009630.2, AC103724.3, RNF170, HOOK3, MIR4469, FNTA, HGSNAT, ENSG00000248347, ENSG00000253817, ENSG00000290028, MCM4, PRKDC, TCEA1, LYPLA1, XKR4-AS1, SDCBP, NSMAF, ENSG00000251396, AC068389.1, YTHDF3, ENSG00000270673, MTFR1,
PDE7A, ENSG00000272192, ARFGEF1, ARFGEF1-DT, SLCO5A1, SLCO5A1-AS1, NCOA2, LACTB2, XKR9, ENSG00000285579, EYA1, RDH10, RPL7, STAU2, UBE2W, ENSG00000258677, ENSG00000286113, TMEM70, JPH1, GDAP1, AC103952.1, IL7, ENSG00000285744, LOC105375924, FABP5,
ENSG00000254027, PMP2, IMPA1, CHMP4C, SNX16, LINC02235, LRRCC1, CA13, ENSG00000258256, C8orf88, TRIQK, RBM12B, RBM12B-DT, RBM12B-AS1, TMEM67, PDP1, MIR378D2HG, MIR378D2, VIRMA, VIRMA-DT, NDUFAF6, CCNE2, CFAP418, CFAP418-AS1, MTERF3,
PTDSS1, RPL30, ENSG00000288752, POP1, RIDA, VPS13B, VPS13B-DT, FBXO43, ENSG00000253666, AP000424.2, ZNF706, NCALD, LOC124902079, RRM2B, ENSG00000246263, LOC101927245, ENSG00000253669, RPL5P24, CSMD3, AC055788.1, LOC105375713, ENSG00000225885, CCN3, MTBP, MRPL13,
AC068228.3, SACK1A, NTAQ1, FAM91A1, TYW2, LINC00861, SOD1P3, LRATD2, ENSG00000253438, CASC8, AC104370.1, PVT1, MIR1204, CYRIB, ENSG00000253720, ENSG00000200304, LOC124902027, LOC124902026, TMEM71, AC105180.1, AC105180.2, ENSG00000278454, MIR30D, AC083843.2, ENSG00000289405,
TRAPPC9, AGO2, ENSG00000280303, DENND3-AS1, SLC45A4, PTP4A3, MROH5, LOC124902031, LINC00051, GLI4, ZNF696, ENSG00000272172, ZC3H3, RN7SKP175, AC067930.8, EEF1D, TIGD5, GFUS, SCRIB, PUF60, ENSG00000287222, SHARPIN, MAF1, HSF1, BOP1,
TONSL, KIFC2, TMEM276-ZFTRAF1, TMEM276, SLC33A2, ZNF7, ZNF250, ZNF252P-AS1, ZNF252P, KANK1, SMARCA2, VLDLR, VLDLR-AS1, AK3, AL353151.2, RCL1, ENSG00000220937, PDCD1LG2, BRD10, MIR4665, RANBP6, UHRF2, GLDC, MAHAC, ENSG00000291185,
PSIP1, CCDC171, SAXO1, RRAGA, PLIN2, DENND4C, ACER2, AL391834.3, MLLT3, AL353732.1, CDKN2B-AS1, CDKN2B, LINC01241, CAAP1, AL451123.2, MOB3B, ENSG00000285103, C9orf72, ACO1, TZMP1, B4GALT1, B4GALT1-AS1, NOL6, ENSG00000228352, NUDT2,
KIF24, ENSG00000288583, TESK1, ENSG00000288586, LOC101926948, ARHGEF39, CREB3, TLN1, MIR6853, AL133410.2, SPAG8, FAM221B, ENSG00000285645, HRCT1, AL135841.1, GNE, MELK, PAX5, ENSG00000232920, ZCCHC7, LOC105376034, ZBTB5, POLR1E, DCAF10, LOC124906869,
ZNG1E, LINC01506, PABIR1, FXN, ENSG00000285130, PTAR1, AL451127.2, OSTF1, GNA14-AS1, PSAT1, TLE4, RPS6P12, GKAP1, LOC124900638, HNRNPK, ISCA1, CKS2, ENSG00000231799, SEMA4D, ENSG00000285907, AL355607.1, SPTLC1, IARS1, IPPK, BICD2,
SUSD3, PTPDC1, MIRLET7A1HG, ZNF169, LINC02603, SLC71A2, AOPEP, AL157936.1, PTCH1, ERCC6L2-AS1, ERCC6L2, LOC158434, ZNF367, AL133477.2, ZNF782, SLC71A3P, MIR1302-8, TMOD1, TSTD2, NCBP1, TRIM14, CORO2A, ENSG00000277465, NR4A3, RNF20,
PGAP4, SMC2, FSD1L, MIR8081, RAD23B, PTPN3, PALM2AKAP2, ENSG00000259953, SUSD1, ENSG00000225513, PTBP3, KIAA1958, ENSG00000230185, SLC31A2, PRPF4, CDC26, AL162727.1, WHRN, ATP6V1G1, ENSG00000230284, DELEC1, TLR4, ENSG00000285082, FBXW2, B3GALT9,
TRAF1, GSN, TTLL11, ZBTB6, ZBTB26, AL162724.1, NEK6, NR6A1, ENSG00000289285, SCAI, PPP6C, MVB12B, ZBTB43, SH2D3C, PIP5KL1, DPM2, EEIG1, SLC25A25, NAIF1, ENSG00000234771, PTGES2, PTGES2-DT, BBLN, SLC27A4, URM1,
SPTAN1, LOC101929270, NUP188, DOLK, MIGA2, DOLPP1, AL592211.2, PTPA, AL353803.4, NTMT1, TOR1A, ENSG00000288956, AL158207.2, FUBP3, EXOSC2, ENSG00000289000, POMT1, RAPGEF1, TTF1, AK8, SPACA9, TSC1, GFI1B, MIR548AW, RALGDS,
SURF1, SURF2, ADAMTS13, BRD3, WDR5, ENSG00000273249, MRPS2, PIERCE1, CAMSAP1, ENSG00000238058, UBAC1, INPP5E, MIR4673, SNHG7, LCN10, TMEM141, ENSG00000272896, CCDC183-AS1, EDF1, TRAF2, MIR4479, FBXW5, C8G, SAPCD2, DPP7,
TUBB4B, NELFB, BX255925.4, NRARP, ZMYND19, EHMT1, ARRDC1-AS1, GTPBP6, AKAP17A, STS, PUDP, MIR4767, SHROOM2, TMSB4X, LOC105373133, AC079171.1, PIGA, PHKA2, ENSG00000286724, PDHA1, EIF1AX, RPS6KA3, ENSG00000289472, SNRPEP9, ENSG00000228933,
TAB3, TSPAN7, ATP6AP2, CXorf38, KDM6A, ENSG00000231566, JADE3, ENSG00000288759, NDUFB11, RBM10, UBA1, ZNF41, ENSG00000196741, SYN1, CFP, UXT, UXT-AS1, LOC100419784, ENSG00000188459, ZNF81, EBP, ENSG00000286268, AC115618.1, WAS, SUV39H1,
AC231533.1, PQBP1, TIMM17B, PIM2, GRIPAP1, PRAF2, ENSG00000288053, PRICKLE3, CLCN5, NUDT11, MAGED1, HUWE1, GNL3L, MAGED2, APEX2, UBQLN2, SPIN2B, AL022157.1, ZC3H12B, ZC4H2, ENSG00000226820, EFNB1, IGBP1, IL2RG, ENSG00000285171,
MED12, LOC107985688, ZMYM3, NONO, INGX, OGT, CXCR3, PIN4, HDAC8, ENSG00000285547, CHIC1, MAP2K4P1, JPX, ENSG00000274430, ENSG00000276784, RLIM, ABCB7, COX7B, RTL3, GPR174, ITM2A, APOOL, KLHL4, LOC124905233, DIAPH2,
CSTF2, TIMM8A, RPL36A, RPL36A-HNRNPH2, GLA, HNRNPH2, ARMCX6, BEX4, AMMECR1, ALG13, ENSG00000220541, DOCK11, SLC25A5, SLC25A5-AS1, STEEP1, NKRF, ENSG00000289864, MIR766, SEPTIN6, ENSG00000279601, RNF113A, NDUFA1, NKAP, CUL4B, C1GALT1C1,
THOC2, SH2D1A, SMARCA1, SASH3, BCORL1, ZNF280C, SLC25A14, RBMX2, FIRRE, RAP2C, RAP2C-AS1, MBNL3, PABIR2, ZNF449, ZNF75D, SAGE1, CT45A10, RBMX, FMR1, FMR1-AS1, ENSG00000274086, EOLA1, ENSG00000241489, LOC100420321, EOLA2,
EOLA2-DT, CD99L2, VMA21, AF274853.1, MAGEA10, ENSG00000231937, LOC100533997, NSDHL, CETN2, ABCD1, BCAP31, MIR3202-1, MIR3202-2, FLNA, EMD, DNASE1L1, TAFAZZIN, ATP6AP1, ATP6AP1-DT, SLC10A3, G6PD, IKBKG, DKC1, CMC4, BRCC3,
MTCP1, AC006157.1, KDM5D, KDM5D-DT, EIF1AY, TTTY10

Transcription factor: RBPJ (recombination signal binding protein for immunoglobulin kappa J region)
